acetylcholine receptor activator activity
Homo sapiens, Gene Ontology annotations

Interacting (directly or indirectly) with acetylcholine receptors such that the proportion of receptors in the active form is increased.

Identifier: GO:0030549
Parent terms: is a signaling receptor activator activity; is a acetylcholine receptor regulator activity
Aspect: molecular function
Evidence codes: IBA biological aspect of ancestor; IDA direct assay; IEA electronic annotation; ISS sequence or structural similarity; TAS traceable author statement

Genes annotated directly (4):
- APP (amyloid beta precursor protein): enables, TAS PMID:19118188
- CDK5 (cyclin dependent kinase 5): enables, ISS; IEA
- LY6G6E (lymphocyte antigen 6 family member G6E (pseudogene)): enables, IBA
- SLURP1 (secreted LY6/PLAUR domain containing 1): enables, IDA PMID:14506129; IBA
